positive regulation of B cell chemotaxis
Sus scrofa, Gene Ontology annotations

Any process that activates or increases the frequency, rate or extent of B cell chemotaxis.

Identifier: GO:2000538
Parent terms: is a positive regulation of lymphocyte chemotaxis; is a regulation of B cell chemotaxis
Regulates: positively regulates B cell chemotaxis
Aspect: biological process
Evidence codes: IEA electronic annotation

Genes annotated directly (2):
- PTK2B (protein tyrosine kinase 2 beta): involved in, IEA
- XCL1 (chemokine (C motif) ligand 1): involved in, IEA
